# MEOX2

Organism: Homo sapiens
Source: miEAA, miRTarBase mature

microRNAs (12):
- hsa-miR-1183
- hsa-miR-130a-3p
- hsa-miR-138-1-3p
- hsa-miR-221-3p
- hsa-miR-301a-3p
- hsa-miR-320a-3p
- hsa-miR-335-5p
- hsa-miR-4684-5p
- hsa-miR-4742-3p
- hsa-miR-4768-5p
- hsa-miR-6809-3p
- hsa-miR-6833-3p
